# abnormal protein localization to nucleolus

Organism: Schizosaccharomyces pombe
Source: PomBase single-locus phenotype annotations

A cell phenotype observed in the vegetative growth phase of the life cycle in which the localization of a protein to the nucleolus is abnormal.

Genes whose perturbation gives this phenotype (1):
- nuc1 (DNA-directed RNA polymerase I core subunit Nuc1): nuc1-632 (unknown, Not assayed or wild type, microscopy) PMID:2537310

Further genes annotated to more specific terms (4):
clp1, dnt1, grn1, rrn5

Identifier: FYPO:0003687
Synonyms: abnormal protein localisation to nucleolus; abnormal protein localization to nucleolus during vegetative growth
Parent terms: is a abnormal protein localization during vegetative growth
Child terms with annotated genes: abolished protein localization to nucleolus (3); increased protein localization to nucleolus (2); increased protein localization to nucleolar periphery (1)
